# developmental and epileptic encephalopathy 39

Organism: Homo sapiens
Source: Alliance of Genome Resources disease annotations
Evidence codes: IAGP association of genotype and phenotype; IEA electronic annotation

A developmental and epileptic encephalopathy characterized by global developmental delay apparent in early infancy, early-onset seizures, hypotonia, poor motor function, and hypomyelination in the brain that has material basis in mutation in the SLC25A12 gene on chromosome 2q31.

Associated genes (1):
- SLC25A12 (solute carrier family 25 member 12): implicated via orthology, IEA based on Slc25a12 (Mmu) | implicated, IAGP

Identifier: DOID:0080349
Synonyms: AGC1 deficiency; aspartate-glutamate carrier 1 deficiency; DEE39; early infantile epileptic encephalopathy 39; EIEE39; epileptic encephalopathy with global cerebral demyelination
Parent terms: is a early infantile epileptic encephalopathy; is a autosomal recessive disease; is a developmental and epileptic encephalopathy; is a mitochondrial metabolism disease; is a Hereditary Central Nervous System Demyelinating Diseases
